Organism: Homo sapiens
Source: Harmonizome dataset HMDB Metabolites of Enzymes
Set type: metabolite
Association: protein-metabolite associations by manual literature curation
Measurement: association by literature curation

Genes (34):
- APOA1 (apolipoprotein A1)
- APOA4 (apolipoprotein A4)
- APOA5 (apolipoprotein A5)
- APOB (apolipoprotein B)
- APOC3 (apolipoprotein C3)
- APOE (apolipoprotein E)
- CD36 (CD36 molecule (CD36 blood group))
- CEL (carboxyl ester lipase)
- CES1 (carboxylesterase 1)
- CETP (cholesteryl ester transfer protein)
- CPT1A (carnitine palmitoyltransferase 1A)
- CPT1B (carnitine palmitoyltransferase 1B)
- CPT2 (carnitine palmitoyltransferase 2)
- DGAT1 (diacylglycerol O-acyltransferase 1)
- DGAT2 (diacylglycerol O-acyltransferase 2)
- LIPA (lipase A, lysosomal acid type)
- LIPC (lipase C, hepatic type)
- LIPE (lipase E, hormone sensitive type)
- LIPF (lipase F, gastric type)
- LIPG (lipase G, endothelial type)
- LPL (lipoprotein lipase)
- MGLL (monoglyceride lipase)
- MOGAT1 (monoacylglycerol O-acyltransferase 1)
- MOGAT2 (monoacylglycerol O-acyltransferase 2)
- MOGAT3 (monoacylglycerol O-acyltransferase 3)
- MTTP (microsomal triglyceride transfer protein)
- P4HB (prolyl 4-hydroxylase subunit beta)
- PLB1 (phospholipase B1)
- PNLIP (pancreatic lipase)
- PNLIPRP1 (pancreatic lipase related protein 1)
- PNLIPRP2 (pancreatic lipase related protein 2 (gene/pseudogene))
- PNPLA3 (patatin like domain 3, 1-acylglycerol-3-phosphate O-acyltransferase)
- PNPLA4 (patatin like domain 4, phospholipase and triacylglycerol lipase)
- SLC27A1 (solute carrier family 27 member 1)

Gene set: TG(18:1(11Z)/20:4(8Z,11Z,14Z,17Z)/20:5(5Z,8Z,11Z,14Z,17Z))
Link: http://www.hmdb.ca/metabolites/HMDB49614
